Nbeal1
Mus musculus, miEAA, miRTarBase mature

microRNAs (20):
mmu-miR-297b-5p, mmu-miR-362-3p, mmu-miR-511-3p, mmu-miR-466i-3p, mmu-miR-466l-5p, mmu-miR-1187, mmu-miR-466d-5p, mmu-miR-466k, mmu-miR-329-3p, mmu-miR-297c-5p, mmu-miR-466p-5p, mmu-miR-466i-5p, mmu-miR-669f-3p, mmu-miR-1198-5p, mmu-miR-466e-5p, mmu-miR-466f-3p, mmu-miR-297a-5p, mmu-miR-3074-1-3p, mmu-miR-466a-5p, mmu-miR-467f
